Set: PAX6 23342162 ChIP-ChIP BETA-FORBRAIN-LENS Mouse
Species: Mus musculus
Database: Enrichr library ChEA 2022
Study: PMID:23342162
Set type: target genes near binding peaks of a transcription factor in ChIP experiments
Resource: https://maayanlab.cloud/chea3/

Genes (658):
Serpinb2, Birc2, Samd10, Ccdc13, Pcbp1, Trim59, Khdrbs2, Pebp1, Gorasp1, Brf1, Khdrbs3, Ppp1cb, Ccdc6, Bet1l, Fos, Mcm5, Cxcr6, Sec13, Sema6d, Cntnap1, Irf9, Tm2d2, Ccr10, Aldh1l2, Bahcc1,
Ralyl, Eme1, Sgk3, Pus10, Slc25a45, Lrch4, Blcap, Mcrs1, Ap1g1, Adam18, Pla2g4b, Abca7, Ercc8, Hs6st2, Zwilch, Arrdc4, Rbm26, Acin1, Tmc7, Med18, Bst1, Nt5dc2, Aldh1a2, Agmat, Klk6,
Smc2, Ppp1r3f, Eef2k, Mtch2, Mrgpre, Mapda, Tmprss2, Pcdhgb7, Pnpla7, Lancl2, Cope, Acsbg2, Krt77, Ypel3, Ikzf4, S1pr4, Pbld1, Pabpc1, Msgn1, Cfl1, Ptp4a3, Tm7sf3, Atpaf2, Rtn1, Mbnl3,
Oxtr, Pou1f1, Ptprcap, Il22ra1, Slc25a3, Rpl39, Slitrk3, Kirrel2, Aldh1a1, A4galt, Pak1ip1, Micall2, Gfap, Cetn3, Gpr107, RBMY1A1, Ikzf2, Bud13, Cxcr5, Nol4, Foxd4, Jag2, Slc5a6, Ggnbp2, Krtap16-1,
Nqo1, Plrg1, Mrm1, Lhx6, Ints1, Gjb2, Fkbp8, Polr3f, Rrp1, Grhl3, Pdgfrb, S100a1, Socs1, Arpc3, Bcl2, Btf3, Vps28, Zdhhc9, Mrps30, Armcx6, Gtpbp6, Spata17, Tbc1d9, Qrich2, Fancb,
Kctd3, Sirpa, Chchd10, Oprd1, Ptprq, Gpd1, Letmd1, Chrnb2, Il17rd, Kcnrg, Stxbp5, Lrrc2, Rab18, Sry, Chrna2, Tmprss4, Chsy3, Usp49, Sspn, Scart1, Sp4, Nudcd1, Usp2, Klrk1, Ldoc1,
Cripto, Nkx3-1, Ankra2, Muc5b, Arid5b, Tbc1d9b, Lect2, Dpm2, St8sia1, Sdk2, Oip5, Klrc2, Nusap1, Nfkbiz, Spag9, C1ql3, Commd1, Mcf2l, Uchl5, Psmc5, Psenen, Cd82, Relt, Ushbp1, Klhl15,
Duoxa2, Wdr13, Cyp27b1, Gzmm, Nr4a2, Pon2, Uros, Sfxn1, Tgm6, Drc8, Rnf2, Trpm2, Cylc1, Abl1, Khsrp, Epas1, Ppp2ca, Arfgap3, Klk1, Gpx7, Phactr4, Ext1, Ncoa2, Cct6b, Gstm1,
Col1a1, Arpc1a, Actbl2, Rnase11, Ifna6, Tbx6, Crtac1, Atg4d, Ate1, Ddx52, Mfhas1, Trip4, Sco2, Atp4b, Ddx3y, Ptrh2, Rhbdd1, Accs, Nfkb2, Flad1, Kctd19, Tmem167b, Pmepa1, Reep2, Mettl4,
Rfx4, Nherf1, Hells, Afap1l2, Tprkb, Med22, Rhof, Thnsl1, Nsmce2, Stard8, Hnmt, Taf5l, Cd80, Ccdc93, Golt1b, Tasp1, Synj2, Vps35, Rcn1, Bub3, Wnt10a, Pex13, Slc9a5, Gosr2, Arid4b,
Adprh, Esr1, Pcdhga10, Ripk2, F2, Pigg, Edem2, Neurog2, P2rx5, Ggps1, Trappc2, Pglyrp3, Psd2, Prkch, Tmem106c, Surf6, Setd2, Amt, Dkc1, Rab3c, Ifna5, Gtf3c1, S100a13, Guca1a, Snapc3,
Derl2, Lsm5, Thoc7, Bcar3, Psmc4, Slc22a8, Pou4f1, Erp27, Pnpo, Arhgef16, Ofd1, Rbbp7, Ninj1, Spata22, Ctbp1, Il3ra, Tacc2, Casp9, Capn2, Krt31, Card10, Ccnt1, Mus81, Cldn8, Magee2,
Efcab3, B3galt2, Rwdd2a, Krt5, Dnajc6, P4hb, Mlph, Ifna1, Dlgap2, Hrh3, Col4a6, Epb41l1, Brcc3, Cdc73, Scrn2, Gck, Mrpl41, Sult1a1, Slc25a29, Tsga10, Dok1, Ngb, Sec23ip, Efnb2, Rai1,
Cnga4, Rpl37, Mme, Mrps2, Hsf1, Ghr, Xbp1, Neil3, Brsk1, Nrl, Tnfsf15, Ankrd6, Sash1, Egln1, Slc15a1, Bcl2l2, Arpc5, Hoxa13, Agxt, Rbm12b1, Tusc2, Ulk1, L3mbtl3, Rhoc, Slc8a1,
Id2, Usp26, Appl1, Tbrg4, Col12a1, Lsg1, Map2k3, C2, Map4k1, Rpl36a, Rpl36al, Lgals1, Mtmr9, Tceal6, Pla2g5, Mapt, Pafah2, Stx19, Pou5f1, Ect2, Mmp11, Pik3r1, Txk, Sra1, Slc47a1, Muc5ac,
Mlxip, Rhoh, Loxl3, Ran, Med12, Arl10, Sycp1, Cd164, Rfng, Cenpi, Rassf1, Aspa, Ubc, Mbip, Tmem107, Slc2a3, Eif4a2, Tbc1d17, C2cd3, Arhgap24, Nxph1, Duox2, Trim24, Spag1, Atp6v1g3,
Lrp12, Gbe1, Slc5a10, Rhbdd2, Scfd1, Cebpe, Ankrd40, Papolg, Trim28, Kif7, Cfd, Card9, Sstr1, Mllt3, Mbtps2, Dck, Ece2, Ermap, Pcdhga6, Klf4, Med23, Pcdha4, Klrc3, Chchd5, Eif3k,
Higd1c, Rag1, Il9r, Cacna1a, Nup54, Tff1, Gpsm2, Lrg1, Mettl5, Ifi209, Rab5c, Smcr8, Utf1, Kif1b, Stoml2, Surf2, Il1f10, Stil, Fhod1, Fnbp1, Tmem67, Znrf4, Morf4l2, Hmox2, St6galnac5,
Nphs1, Pnlip, Crip1, Chd2, Rps9, E2f5, Arl8a, Cep290, Apex1, Dnajc5, Epc1, Myo1e, Bbs1, Otx2, Pmp22, Syt11, Pik3r6, Rxra, Fgb, Fbxo4, Ddx49, Sardh, Klhl7, Uroc1, Myo5a,
Picalm, Pou2f1, Dnali1, Dnm3, Hdac8, Dgkg, Doc2a, Fchsd1, Ttyh2, Mtcp1, Ppfia2, Bptf, Psme2, Rpl11, Ube2e3, Pacsin1, Ttc24, Btk, Lgmn, Crispld2, Slc6a17, Rpl7a, Casp14, Mmp9, Cldn12,
Rbm38, Helb, Tnfrsf21, Tpsb2, Csnk1g1, Rpl10a, Brd9, Pax6, Hlcs, Ppp2r2d, Tmie, Uaca, Snapc5, Grik1, Calm2, Epc2, Iqgap3, Rassf6, Abca6, Gps1, Polr2k, Pop4, Spink5, Cdc50b, Rffl,
Lsm11, Slc35b1, Ocm, Frmd8, Nrp2, Kcnmb2, Cyp20a1, Nedd9, Grem2, Pcdhb6, Artn, Nedd1, Nfat5, Zbtb38, Sgta, Cap1, Glg1, Pitrm1, Cnga2, Isl1, Cldn10, Ttc21a, Dnmt3a, Trex2, Ttc39a,
Casq1, Sh3tc2, Lrrc32, Pcdha3, Med21, Ccdc88c, Dnajc16, Uvrag, Padi6, Spin1, Fbxl14, Fat2, Pdk2, Klhl1, Dis3l, Krt34, Sin3a, Aggf1, Kazald1, Rdh14, Cdca8, Snip1, Top3a, Tor1aip1, Crtc2,
Armcx3, Ccni, Mmp15, Slc33a2, Lactb, Herc4, Dhx37, Slc7a4, Cog2, Mgp, Serpina6, Zdhhc16, Kif21b, Rgs13, Bcl10, Med4, Slc9a9, Ykt6, Gdap1l1, Rab40b, Rnase1, Vps13c, Hspa14, Yipf5, Pigo,
Ints2, Nmnat3, Plg, Ccnd1, Slc30a5, Alg5, Tmem37, Ergic2, Hook2, Itch, Snca, Prpf6, Traf6, Ryk, Slco3a1, Tmed2, Nuf2, Trip13, Gng2, Pcdhga12, Vamp4, Adam9, Zfp36l2, Ndufs8, Zfp14,
Sema6b, Cep70, Gdi1, Ddn, Mff, Aplp2, Akt1s1, Shc1, Gng5, Cenpn, Aox1, Dusp23, C1d, Actr1b, Gaa, Glra3, Tmem134, Clec1b, Rsbn1, Rtn4, Timm50, Tbl1xr1, Gale, Lpcat1, Nek1,
Eif5b, Nav1, Slamf6, Pip5kl1, Arhgef7, Mtch1, Wdr4
